U3 snoRNA binding
Schizosaccharomyces pombe, Gene Ontology annotations

Binding to a U3 small nucleolar RNA.

Identifier: GO:0034511
Parent terms: is a snoRNA binding
Aspect: molecular function
Evidence codes: IBA biological aspect of ancestor; IEA electronic annotation

Genes annotated directly (5):
- rrp5 (U3 snoRNP-associated protein Rrp5): enables, IBA
- rrp9 (U3 snoRNP-associated protein Rrp9): enables, IEA; IBA
- utp13 (U3 snoRNP-associated protein Utp13): enables, IBA
- utp25 (U3 associated protein Utp25): enables, IEA; IBA
- utp6 (U3 snoRNP-associated protein Utp6): enables, IBA
